# cell maturation

Organism: Gallus gallus
Source: Gene Ontology annotations
Aspect: biological process
Evidence codes: IEA electronic annotation

The cellular developmental process, independent of morphogenetic (shape) change, that is required for a specific cell to attain its fully functional state.

Genes annotated directly (1):
- RXRA (retinoid X receptor alpha): involved in, IEA

Further genes annotated to more specific terms (42):
- BAP1 (BRCA1 associated protein 1)
- CFTR (cystic fibrosis transmembrane conductance regulator)
- LOC100859314 (uncharacterized LOC100859314)
- TDRKH (tudor and KH domain containing)
- HEATR3 (HEAT repeat containing 3)
- SLC26A3 (solute carrier family 26 member 3)
- ADGRB3 (adhesion G protein-coupled receptor B3)
- A0A8V0ZRK3
- LOC121107539 (tudor and KH domain containing)
- PLD6 (phospholipase D family member 6)
- YTHDF2 (YTH domain family, member 2)
- SRRM4 (serine/arginine repetitive matrix 4)
- B4GALT6 (beta-1,4-galactosyltransferase 6)
- C1QA (complement C1q A chain)
- SIX3 (SIX homeobox 3)
- NRCAM (neuronal cell adhesion molecule)
- B4GALT5 (beta-1,4-galactosyltransferase 5)
- KCNIP2 (potassium voltage-gated channel interacting protein 2)
- DLG2 (discs large MAGUK scaffold protein 2)
- TDRD7 (tudor domain containing 7)
- MOS (v-mos Moloney murine sarcoma viral oncogene homolog)
- MYOC (myocilin)
- RAB24 (RAB24, member RAS oncogene family)
- ZAR1 (zygote arrest 1)
- NPPC (natriuretic peptide C)
- SCLT1 (sodium channel and clathrin linker 1)
- TMEM79 (transmembrane protein 79)
- SERPINB10B (serpin peptidase inhibitor, clade B (ovalbumin), member 10 B)
- ANKS1A (ankyrin repeat and sterile alpha motif domain containing 1A)
- WASHC5 (WASH complex subunit 5)
- P2RX5 (purinergic receptor P2X 5)
- A0A8V0XLS7
- TDRD5 (tudor domain containing 5)
- NEMP1 (nuclear envelope integral membrane protein 1)
- ZAR1L (zygote arrest 1-like)
- EPHA8 (EPH receptor A8)
- ZMYND12 (zinc finger MYND-type containing 12)
- TDRD1 (tudor domain containing 1)
- SCARF1 (scavenger receptor class F member 1)
- ABHD2 (abhydrolase domain containing 2)
- CNTN2 (contactin 2)
- NPR2 (natriuretic peptide receptor 2)

Identifier: GO:0048469
Parent terms: is a cellular developmental process; is a anatomical structure maturation; part of cell development
Child terms with annotated genes: oocyte maturation (8); epithelial cell maturation (2); oocyte construction (6); osteoclast maturation (1); neuron maturation (16); erythrocyte maturation (4); sperm capacitation (5)
